negative regulation of striated muscle tissue development
Danio rerio, Gene Ontology annotations

Any process that stops, prevents, or reduces the frequency, rate or extent of striated muscle development.

Identifier: GO:0045843
Synonyms: down regulation of striated muscle development; down-regulation of striated muscle development; downregulation of striated muscle development
Parent terms: is a regulation of striated muscle tissue development; is a negative regulation of muscle organ development; is a negative regulation of muscle tissue development
Regulates: negatively regulates striated muscle tissue development
Child terms with annotated genes: negative regulation of skeletal muscle tissue development (1)
Aspect: biological process
Evidence codes: IDA direct assay

Genes annotated directly (1):
- mstnb (myostatin b): involved in, IDA PMID:15042708
